# periventricular nodular heterotopia 6

Organism: Homo sapiens
Source: GenCC gene-disease validity submissions

Genes (1):
- ERMARD (ER membrane associated RNA degradation): limited (autosomal dominant, Ambry Genetics); limited (unknown, Labcorp Genetics (formerly Invitae)) PMID:24056535 PMID:24736736; limited (autosomal dominant, G2P) PMID:24056535; limited (autosomal dominant, PanelApp Australia) PMID:24056535 PMID:27087860

Identifier: MONDO:0014240
